Disease: autosomal recessive intellectual developmental disorder 50
Species: Danio rerio
Database: Alliance of Genome Resources disease annotations
Description: An autosomal recessive intellectual developmental disorder that has material basis in homozygous mutation in the EDC3 gene on chromosome 15q24.
Identifier: DOID:0081213
Synonyms: EDC3-RELATED CONDITION; INTELLECTUAL DISABILITY, AUTOSOMAL RECESSIVE 50; Mental Retardation, Autosomal Recessive 50; MRT50
Parent terms: is a autosomal recessive intellectual developmental disorder
Evidence codes: IEA electronic annotation

Associated genes (1):
- edc3 (enhancer of mRNA decapping 3 homolog (S. cerevisiae)): implicated via orthology, IEA based on EDC3 (Hsa)
